# protein localization to vacuole

Organism: Candida tropicalis MYA-3404
Source: Gene Ontology annotations
Aspect: biological process
Evidence codes: IEA electronic annotation

A process in which a protein is transported to, or maintained at, a location in a vacuole.

Genes annotated directly (2):
- VPS15 (ubiquitin-binding serine/threonine protein kinase): acts upstream of or within, IEA
- VPS34 (phosphatidylinositol 3-kinase): acts upstream of or within, IEA

Further genes annotated to more specific terms (9):
YPT52, VPS21, YPT53, ATG9, VPS1, SPO72, VPS36, SNF7, VPS4

Identifier: GO:0072665
Synonyms: protein localisation to vacuole
Parent terms: is a protein localization to organelle
Child terms with annotated genes: protein targeting to vacuole (9)
